# positive regulation of cell migration involved in sprouting angiogenesis

Organism: Xenopus tropicalis
Source: Gene Ontology annotations
Aspect: biological process
Evidence codes: IBA biological aspect of ancestor; IEA electronic annotation

Any process that increases the frequency, rate or extent of cell migration involved in sprouting angiogenesis. Cell migration involved in sprouting angiogenesis is the orderly movement of endothelial cells into the extracellular matrix in order to form new blood vessels contributing to the process of sprouting angiogenesis.

Genes annotated directly (2):
- egfl6 (EGF-like-domain, multiple 6): acts upstream of or within, IEA
- srpx2 (sushi-repeat containing protein X-linked 2): involved in, IBA

Identifier: GO:0090050
Parent terms: is a positive regulation of blood vessel endothelial cell migration; is a regulation of cell migration involved in sprouting angiogenesis
Regulates: positively regulates cell migration involved in sprouting angiogenesis
